# PD063484

Organism: Homo sapiens
Source: Probes & Drugs

Targets (7):
- BMX (BMX non-receptor tyrosine kinase): cellular pActivity 9.4
- BTK (Bruton tyrosine kinase): covalent; biochemical pActivity 9.3; cellular pActivity 9.4
- EGFR (epidermal growth factor receptor): cellular pActivity 8.92
- FGFR2 (fibroblast growth factor receptor 2): biochemical pActivity 6.55
- ITK (IL2 inducible T cell kinase): biochemical pActivity 7.96; cellular pActivity 8.05
- LYN (LYN proto-oncogene, Src family tyrosine kinase): biochemical pActivity 6.7
- TEC (tec protein tyrosine kinase): biochemical pActivity 7.11
